cholera
Xenopus laevis, Alliance of Genome Resources disease annotations

A primary bacterial infectious disease that is described as an acute, diarrheal illness caused by infection of the intestine with the bacterium Vibrio cholerae, which is characterized by profuse watery diarrhea, vomiting, leg cramps, circulatory collapse and shock.

Identifier: DOID:1498
Synonyms: cholera due to Vibrio cholerae; choleras; cholera - Vibrio cholerae; Vibrio cholerae
Parent terms: is a primary bacterial infectious disease; is a Vibrio Infections
Evidence codes: IEA electronic annotation

Associated genes (2):
- duox2.S (dual oxidase 2 S homeolog): marker via orthology, IEA based on DUOX2 (Hsa)
- duox2.L (dual oxidase 2 L homeolog): marker via orthology, IEA based on DUOX2 (Hsa)
